# Erythroid cell, Heart

Organism: Homo sapiens
Source: CellMarker 2.0
Tissue: Heart
Condition: normal

Marker genes (1):
- HBA1 (hemoglobin subunit alpha 1): experiment (PMID 33682422)

Cell Ontology: CL:0000232
Papers: Sex-Specific Control of Human Heart Maturation by the Progesterone Receptor. Circulation 2021 (PMID 33682422)
